PMC3196688-1755-8794-4-71-S3.DOC-1-signaling LT Up
Homo sapiens, Enrichr library Rummagene signatures

Study: PMC3196688
Set type: gene sets mined from supplementary tables of open-access papers
Resource: https://rummagene.com/

Labelled up (38):
- EBI3 (Epstein-Barr virus induced 3)
- TRAF3IP2 (TRAF3 interacting protein 2)
- TNFRSF1B (TNF receptor superfamily member 1B)
- ITGB8 (integrin subunit beta 8)
- BCL2A1 (BCL2 related protein A1)
- PTGS2 (prostaglandin-endoperoxide synthase 2)
- IRAK2 (interleukin 1 receptor associated kinase 2)
- ZP3 (zona pellucida glycoprotein 3)
- CCL2 (C-C motif chemokine ligand 2)
- GZMB (granzyme B)
- IL7R (interleukin 7 receptor)
- CD44 (CD44 molecule (IN blood group))
- CCL5 (C-C motif chemokine ligand 5)
- NRCAM (neuronal cell adhesion molecule)
- AQP9 (aquaporin 9)
- CCL3L1 (C-C motif chemokine ligand 3 like 1)
- CXCL5 (C-X-C motif chemokine ligand 5)
- CCL20 (C-C motif chemokine ligand 20)
- IL1A (interleukin 1 alpha)
- NRP2 (neuropilin 2)
- MPZL1 (myelin protein zero like 1)
- IL1RN (interleukin 1 receptor antagonist)
- SERPINB2 (serpin family B member 2)
- SERPINB3 (serpin family B member 3)
- CCL3 (C-C motif chemokine ligand 3)
- TNIP1 (TNFAIP3 interacting protein 1)
- SERPINB4 (serpin family B member 4)
- S100A9 (S100 calcium binding protein A9)
- PRRX1 (paired related homeobox 1)
- GZMH (granzyme H)
- CXCL6 (C-X-C motif chemokine ligand 6)
- ICAM1 (intercellular adhesion molecule 1)
- TNC (tenascin C)
- TNFAIP6 (TNF alpha induced protein 6)
- CXCL11 (C-X-C motif chemokine ligand 11)
- CCL18 (C-C motif chemokine ligand 18)
- CCL3L3 (C-C motif chemokine ligand 3 like 3)
- IL1B (interleukin 1 beta)
